# Ehlers-Danlos syndrome classic type 1

Organism: Homo sapiens
Source: Rat Genome Database disease ontology annotations
Evidence codes: EXP inferred from experiment; IAGP association of genotype and phenotype; ISS sequence or structural similarity

An Ehlers-Danlos syndrome that is characterized by loose-jointedness and fragile, bruisable skin that heals with peculiar 'cigarette-paper' scars and that has material basis in heterozygous mutation in the collagen alpha-1(V) gene (COL5A1) on chromosome 9q34.

Genes annotated directly (17):
- MED12 (mediator complex subunit 12): IAGP from ClinVar PMID:28492532
- SLC2A10 (solute carrier family 2 member 10): IAGP from ClinVar PMID:28492532
- SPACA9 (sperm acrosome associated 9): IAGP from ClinVar PMID:28492532
- COL1A2 (collagen type I alpha 2 chain): IAGP from ClinVar; IAGP from ClinVar PMID:10027910; IAGP from ClinVar PMID:10408781; 40 more
- LCN9 (lipocalin 9): IAGP from ClinVar PMID:28492532
- LUM (lumican): ISS from MouseDO
- COL1A1 (collagen type I alpha 1 chain): IAGP from ClinVar PMID:10739762; IAGP from ClinVar PMID:16786509; IAGP from ClinVar PMID:25741868; 1 more
- COL5A1 (collagen type V alpha 1 chain): EXP from CTD PMID:20635400; IAGP from ClinVar; IAGP from OMIM; 27 more
- FLNA (filamin A): IAGP from ClinVar
- THSD7B (thrombospondin type 1 domain containing 7B): IAGP from ClinVar PMID:25741868
- DNAJB6 (DnaJ heat shock protein family (Hsp40) member B6): IAGP from ClinVar PMID:22366786
- AEBP1 (AE binding protein 1): IAGP from ClinVar PMID:25741868
- COL5A2 (collagen type V alpha 2 chain): IAGP from ClinVar; IAGP from ClinVar PMID:11940702; IAGP from ClinVar PMID:16199547; 12 more
- MYH11 (myosin heavy chain 11): IAGP from ClinVar PMID:25741868
- LOC101448202 (uncharacterized LOC101448202): IAGP from ClinVar; IAGP from ClinVar PMID:10471441; IAGP from ClinVar PMID:17576681; 4 more
- TGFBR1 (transforming growth factor beta receptor 1): IAGP from ClinVar PMID:28492532
- TTF1 (transcription termination factor 1): IAGP from ClinVar PMID:28492532

Identifier: DOID:14720
Synonyms: EDS1; EDSCL1; EDS I; Ehlers-Danlos syndrome, classic severe form; Ehlers-Danlos syndrome, classic type; Ehlers-Danlos syndrome, Gravis type
Parent terms: is a autosomal dominant disease; is a Ehlers-Danlos syndrome
